Organism: Drosophila melanogaster
Source: FlyEnrichr library GO Biological Process GeneRIF Predicted zscore
Set type: genes predicted for the term from their co-expression with genes already linked to it

Genes (105):
Acam, ACC, Acer, Acp26Aa, Adh, Alas, Aldh, Amph, ATP7, bb8, betaTub85D, capu, Cdlc2, CG10298, CG14740, CG33791, chb, CLIP-190, Clk, cmb, cry, CSN1a, Cul3, CYLD, D2hgdh,
speck, Desat1, Duba, eIF4E3, Eno, Erk7, Est-6, exu, fbl, Gba1b, Gpdh1, Gpo1, GstS1, HDAC6, hmw, Hsp60C, Idh, Irk2, jar, Kank, kat-60L1, kermit, Klp59C, Klp59D, knon,
Lkb1, lobo, loqs, Lpin, LpR1, mAcon1, MCPH1, Men, mfrn, mib2, mil, mino, Miro, Mlp84B, mlt, Mpc1, Mst77F, mxt, nec, Nep4, Npl4, orb2, Pcyt2, Pi4KIIalpha, Pink1,
Pkd2, Prosalpha4T1, Prosalpha6T, ProtB, RFeSP, Rhau, RhoGEF3, Rim2, Root, sals, SdhB, Sirt2, SPE, Spn42Dd, Srpk79D, Strn-Mlck, sws, Taz, tio, toc, Tps1, twin, Ubi-p63E, Ucp4C, up,
wash, wupA, yuri, Zasp52, Zasp66

Set: phosphatidylglycerol biosynthetic process (GO:0006655)
